# lobes

Organism: Homo sapiens
Source: Harmonizome dataset GeneRIF Biological Term Annotations
Set type: biological term
Association: gene-biological term associations from literature-supported statements describing functions of genes
Measurement: association by literature curation

Genes (13):
ABCB6, APOE, CD226, COMT, DISC1, ELANE, FTO, IL1R1, SERPINA1, SLPI, SMYD3, TF, TFRC
